Gene set: choriocarcinoma cell line
Species: Homo sapiens
Database: Harmonizome dataset TISSUES Text-mining Tissue Protein Expression Evidence Scores
Set type: tissue
Association: protein-tissue associations from automated text-mining of biomedical literature
Measurement: association by text-mining

Genes (598):
HLA-G, CSH2, GCM1, ERVFRD-1, STARD7, ERVW-1, CSH1, F2R, ABCG2, CGA, HSD17B1, ERV3-1, MFSD2A, CYP19A1, STS, HLA-E, NR5A1, GCH1, ETS2, TFAP2A, HSD11B2, LEP, HLA-C, CDH1, CREB1,
LGALS1, HTRA4, LGALS13, MMP2, TRERF1, PAPPA2, SLC38A2, ZNHIT2, FCGRT, SLC38A1, SLC1A5, MMP9, GH2, HLA-A, SLC16A2, ARSH, CSF1R, JUN, PSG3, PSG9, PSG5, FDX1, TEAD3, PIGF, GNRHR,
STAT3, MRPS7, GATAD1, FBXW8, SLC6A4, SLC22A9, ALPG, SLC22A11, NFIA, ALPP, ESR1, CNN3, PSMD8, PLAC1, TFPI2, GH1, B2M, ANXA5, PGF, HSD3B1, RXRA, CCN3, LNPEP, MGAT4B, PPP1R13B,
SLC25A5, DSCR4, ALPL, B3GALT5, DLX4, HSD17B1P1, DNASE1, GJA5, CYP1A1, MMP15, LHCGR, MGAT4A, NR2F6, CASP3, BOK, TNF, TIMP1, TF, FLT1, INSL4, ISCU, CSHL1, PAEP, CASP14, SLC52A1,
MTA3, MMP26, UBP1, EBF4, IGF2, LVRN, CREM, TP53, NR3C1, LEPR, CGB3, IL1B, TGFB1, RTCB, SP1, TFRC, SLC23A2, HLA-B, ABCB1, TMED2, COL21A1, IGF1, SLC46A1, PDLIM5, ASCL3,
CREB3L1, CPM, JAK2, KCNJ15, SULT2A1, PPARG, GATA2, NHLH1, FOLR3, SERPINA3, CIITA, PDGFB, HSD17B6, CTBS, RAPGEF3, RPL29, NFIB, SULT1E1, FOS, STAR, NCR2, CASP4, MTF2, RASGEF1B, HLA-F,
HCG4P11, RRM2, EZR, TUBB4B, SMAD3, THRB, SLC2A1, PPME1, RBBP4, RXRB, SULT2B1, TIMP2, MAFG, KRT18, CGB7, GNRH1, HIF1A, CGB5, RAB15, SLC19A1, GATA3, HMOX1, AHR, PLIN2, FN1,
CGB8, CDC123, SULT1C2, ACSL6, NFIX, ERAP1, TAF7, IFNA1, RB1, HDAC9, HPSE, ATP7A, CREBBP, MMP14, TADA1, POR, HERC1, NCR3, PGR, PLAU, SMR3A, PCTP, MTBP, SLC2A9, TIMP4,
CTCF, MNX1, LGALS14, STOX1, UBA2, CSF1, TCL1A, TCL1B, KIF7, HERPUD1, SLC13A4, LOC102724852, DUSP9, SMAD2, GNRH2, TFAP4, SPATA7, AKT1, GLIS2, OR1J2, THRSP, SLC3A2, TGFB2, CYP51A1, SYDE1,
TIMP3, HSD3B2, ABCC2, FOLR2, ATF1, IGSF5, MDM2, CSF2, LYPD1, CASP9, RARA, DNAH8, THRA, VASH2, ITGA11, HDAC2, NR2C2, ENDOU, LIFR, COX10, ID2, GJA1, PALLD, LPIN3, PFKFB3,
PRL, CASP8, MED13, DHFR, NOMO1, ASCL2, CXADR, MAP1LC3B, GJB2, PDZK1, KRT7, BECN1, RHOB, OCM2, SLC29A1, PTTG1, ST6GALNAC2, TGIF1, OCM, ADAMTS12, DLX3, CD9, LDLR, KLRC1, INS,
NHERF4, CUL7, MUC1, KLRD1, HSD11B1, AGT, MAPK3, CRH, RASA1, NF1, RBM14, CEBPE, NFE2L3, BAX, DIO1, PRSS8, TEF, LPIN1, GPANK1, CRIP2, TAP1, PCNA, IL2, KHDRBS1, MCM7,
FLNB, SLC29A2, HEPH, LGALS4, ITGB1, HSD17B2, DBT, SCARB1, FOXF2, SLC7A5, ST3GAL2, GCOM1, DEPTOR, CEBPB, DNMT3B, M6PR, ADCY2, ITGA5, FLOT1, GTF2B, TXNRD2, HRAS, CHURC1, IL1A, IK,
GATA6, FLT4, FBXW2, SLC27A1, EFNA4, IGFBP7, MMP23B, SERPINE1, LGALS7, POLR1D, DENR, CCL14, REN, BCKDHB, RPN1, CCNB1, VDR, SLPI, SF1, AKT3, PFDN1, SLC11A2, WASH7P, DNMT3A, CD36,
WASHC1, CCR1, MME, EIF4EBP1, FASLG, WASH6P, PKIA, SLC29A3, NID1, MGAT5, ATP2B1, EGFR, ITGA6, FOLR1, SLC19A3, ACSL5, DSP, GKN1, PLG, ADAM12, AANAT, KLF6, MUC15, ZFYVE1, KLF7,
NR2F2, PEX1, NCOA6, DNMT1, OSM, ADM, PARK7, CTSC, SLC7A8, CALR, MMP24, DENND2B, ESRRA, ONECUT3, GHRHR, GSX1, SLCO2B1, NR0B1, STRBP, EGR1, CRCP, IGF1R, SPON2, HOXA10, CP,
SRC, SLC5A5, OPHN1, SLC16A1, NFIC, DPP4, DYSF, CDX2, MYOF, MAFF, SLC25A6, IL6, SLC40A1, SLC51A, PAK4, ABCB4, HLX, IRF1, BRMS1, DDC, TGFB3, BRMS1L, CHFR, OLR1, SRSF5,
SLC30A5, TAGLN2, PROKR1, SLC5A6, NR1H2, HES4, MAPK14, RLN2, HDAC1, DUSP5, HES2, LAMA5, YBX1, NBL1, SLC39A4, PROKR2, KMT2B, MAF, LAMB2, EOMES, PROK1, MMP10, PRDX5, SLC2A6, SCARB2,
USP7, MIF, UNC5A, PXDN, STAC, SLC15A4, ACSL4, MAS1, SLC19A2, IDO1, MAN1A1, HOXB6, SLC38A4, SLC22A3, MMP17, PLS3, RPS6, SLC7A1, CD274, SCNN1A, MEPE, VLDLR, LIPA, NHERF1, PCBP1,
SLC39A8, SENP1, NPAT, SLC39A14, ETS1, NIPBL, TTN, FUT7, CYP17A1, IRS1, ACD, IRAK2, CCNG2, MAPK11, MMP28, TTR, HOXC6, ADIPOR2, FURIN, CDH11, IMPDH2, GNRHR2, GRK2, SCD5, HAND1,
SLC26A4, TAPBP, MT2A, SAA4, AKR1C3, AGTR2, TRO, PDGFA, PPIG, AKAP12, TFPI, LAMC1, VASH1, H2AC14, H2AC7, H2AC12, GRN, H2AJ, TNP1, ST3GAL1, MACROH2A2, GPC3, ADRA2A, RARB, SLC28A2,
H2AC17, H2AB2, H2AB1, ADORA2B, H2AZ2, H2AC11, PDCD1, ADAM19, ATP1A4, CYP1B1, ADIPOR1, AGPAT2, ADAMTS3, H2AC4, H2AC8, RIPK4, PHYH, SULT1A3, JUP, SLC35A2, RAPGEF4, ZSCAN1, NCR1, BEND3, UNC5B,
FLOT2, PZP, LILRB1, ZBTB7B, ROBO4, MARK3, HOXA11, MIR93, TXNRD1, NCAM1, MACROH2A1, NR1H3, PAOX, INHBA, UTS2, FGF7, KRT83, ESRRB, FOXF1, APOH, RETN, VEGFB, HTRA1, FABP3, LGALS3,
KRT81, HLA-DRB4, C4A, NMUR2, CXCL12, GLB1, NFYA, HLA-DRB5, MMP16, FBLN5, NFE2, TK1, ADAM8, CNOT2, NR6A1, SEPSECS, TBK1, CD8A, LDHB, BAK1, SLCO1B3, PEG3, CALCRL
